# negative regulation of neurogenesis

Organism: Rattus norvegicus
Source: Gene Ontology annotations
Aspect: biological process
Evidence codes: IDA direct assay; IEA electronic annotation; IMP mutant phenotype; ISO sequence orthology; ISS sequence or structural similarity; NAS non-traceable author statement

Any process that stops, prevents, or reduces the frequency, rate or extent of neurogenesis, the generation of cells within the nervous system.

Genes annotated directly (13):
- Hes1 (hes family bHLH transcription factor 1): involved in, IMP PMID:11399758
- Mt3 (metallothionein 3): acts upstream of or within, ISO | involved in, NAS PMID:12460603
- Prtg (protogenin): acts upstream of or within, ISO | involved in, IEA
- Dynlt1 (dynein light chain Tctex-type 1): involved in, ISS; ISO
- Pitx3 (paired-like homeodomain 3): involved in, IDA PMID:18385323
- Notch1 (notch receptor 1): involved in, ISS; IEA; ISO
- Ptn (pleiotrophin): involved in, IEA
- Igdcc4 (immunoglobulin superfamily, DCC subclass, member 4): involved in, IEA
- Rest (RE1-silencing transcription factor): acts upstream of or within, ISO | involved in, ISS
- Il1b (interleukin 1 beta): involved in, IDA PMID:22270046
- Atf5 (activating transcription factor 5): involved in, IDA PMID:12805299
- Dll3 (delta like canonical Notch ligand 3): acts upstream of or within, ISO | involved in, IEA
- Abcc8 (ATP binding cassette subfamily C member 8): involved in, IMP PMID:23149556

Genes annotated directly: involved in, ISO (5):
- Ctnnb1 (catenin beta 1)
- B2m (beta-2 microglobulin)
- Lhx2 (LIM homeobox 2)
- Wnt7b (Wnt family member 7B)
- Arhgef2 (Rho/Rac guanine nucleotide exchange factor 2)

Genes annotated directly: involved in, IEA; ISO (8):
- Pcm1 (pericentriolar material 1)
- Wnt3a (Wnt family member 3A)
- Wnt7a (Wnt family member 7A)
- Trim11 (tripartite motif-containing 11)
- Appl2 (adaptor protein, phosphotyrosine interacting with PH domain and leucine zipper 2)
- Ccl11 (C-C motif chemokine ligand 11)
- Sorl1 (sortilin related receptor 1)
- Hook3 (hook microtubule-tethering protein 3)

Genes annotated directly: acts upstream of or within, ISO (7):
- Bmp7 (bone morphogenetic protein 7)
- Bmpr1a (bone morphogenetic protein receptor type 1A)
- Brinp1 (BMP/retinoic acid inducible neural specific 1)
- Cd24 (CD24 molecule)
- Ctdsp1 (CTD small phosphatase 1)
- Dnajb11 (DnaJ heat shock protein family (Hsp40) member B11)
- Kdm1a (lysine demethylase 1A)

Further genes annotated to more specific terms (131):
- Actr3 (actin related protein 3)
- Adcyap1 (adenylate cyclase activating polypeptide 1)
- Arhgap4 (Rho GTPase activating protein 4)
- Ascl2 (achaete-scute family bHLH transcription factor 2)
- Atoh1 (atonal bHLH transcription factor 1)
- Bcl11a (BCL11 transcription factor A)
- Bdnf (brain-derived neurotrophic factor)
- Bmp4 (bone morphogenetic protein 4)
- Ccr5 (C-C motif chemokine receptor 5)
- Cdh1 (cadherin 1)
- Cdk5 (cyclin-dependent kinase 5)
- Cdkl3 (cyclin-dependent kinase-like 3)
- Cdkn2b (cyclin-dependent kinase inhibitor 2B)
- Cers2 (ceramide synthase 2)
- Cit (citron rho-interacting serine/threonine kinase)
- Cntf (ciliary neurotrophic factor)
- Cntfr (ciliary neurotrophic factor receptor)
- Ctnna1 (catenin alpha 1)
- Cysltr2 (cysteinyl leukotriene receptor 2)
- Daam2 (dishevelled associated activator of morphogenesis 2)
- Dab1 (DAB adaptor protein 1)
- Dicer1 (dicer 1 ribonuclease III)
- Dip2b (Dip2 acetate--CoA ligase B)
- Dlx1 (distal-less homeobox 1)
- Dlx2 (distal-less homeobox 2)
- Dpysl5 (dihydropyrimidinase-like 5)
- Draxin (dorsal inhibitory axon guidance protein)
- Drd3 (dopamine receptor D3)
- Dusp10 (dual specificity phosphatase 10)
- Efnb3 (ephrin B3)
- Epha7 (Eph receptor A7)
- Ephb2 (Eph receptor B2)
- F2 (coagulation factor II, thrombin)
- Fas (Fas cell surface death receptor)
- Fgf13 (fibroblast growth factor 13)
- Fgfr3 (fibroblast growth factor receptor 3)
- Fstl4 (follistatin-like 4)
- Gdi1 (GDP dissociation inhibitor 1)
- Gdpd2 (glycerophosphodiester phosphodiesterase domain containing 2)
- Gorasp1 (golgi reassembly stacking protein 1)
- Gpr37l1 (G protein-coupled receptor 37-like 1)
- Gsk3b (glycogen synthase kinase 3 beta)
- Hdac6 (histone deacetylase 6)
- Hes5 (hes family bHLH transcription factor 5)
- Hmga2 (high mobility group AT-hook 2)
- Id1 (inhibitor of DNA binding 1)
- Id2 (inhibitor of DNA binding 2)
- Id4 (inhibitor of DNA binding 4)
- Idh2 (isocitrate dehydrogenase (NADP(+)) 2)
- Ifrd1 (interferon-related developmental regulator 1)
- Iglon5 (IgLON family member 5)
- Kctd11 (potassium channel tetramerization domain containing 11)
- Kdm4a (lysine demethylase 4A)
- Kiaa0319 (KIAA0319 homolog)
- Ldlr (low density lipoprotein receptor)
- Lin28a (lin-28 RNA binding posttranscriptional regulator A)
- Lingo1 (leucine rich repeat and Ig domain containing 1)
- Lrp4 (LDL receptor related protein 4)
- Mag (myelin-associated glycoprotein)
- Map2 (microtubule-associated protein 2)
- Mbd1 (methyl-CpG binding domain protein 1)
- Mbp (myelin basic protein)
- Mecp2 (methyl CpG binding protein 2)
- Mfn2 (mitofusin 2)
- Mir137 (microRNA 137)
- Mir146a (microRNA 146a)
- Mir182 (microRNA 182)
- Mycn (MYCN proto-oncogene, bHLH transcription factor)
- Negr1 (neuronal growth regulator 1)
- Nf1 (neurofibromin 1)
- Nfatc4 (nuclear factor of activated T-cells 4)
- Nkx6-1 (NK6 homeobox 1)
- Nkx6-2 (NK6 homeobox 2)
- Nog (noggin)
- Nr1d1 (nuclear receptor subfamily 1, group D, member 1)
- Nr2e1 (nuclear receptor subfamily 2, group E, member 1)
- Nrp1 (neuropilin 1)
- Ntm (neurotrimin)
- Ntn1 (netrin 1)
- Ntrk3 (neurotrophic receptor tyrosine kinase 3)
- Opcml (opioid binding protein/cell adhesion molecule-like)
- Plxna3 (plexin A3)
- Ppp3ca (protein phosphatase 3 catalytic subunit alpha)
- Psen1 (presenilin 1)
- Pten (phosphatase and tensin homolog)
- Ptk2 (protein tyrosine kinase 2)
- Ptprs (protein tyrosine phosphatase, receptor type, S)
- Rapgef2 (Rap guanine nucleotide exchange factor 2)
- Rgma (repulsive guidance molecule BMP co-receptor a)
- Rnf10 (ring finger protein 10)
- Rnf6 (ring finger protein 6)
- Rtn4 (reticulon 4)
- Rtn4r (reticulon 4 receptor)
- Rufy3 (RUN and FYVE domain containing 3)
- Ryk (receptor-like tyrosine kinase)
- Sema3a (semaphorin 3A)
- Sema3f (semaphorin 3F)
- Sema3g (semaphorin 3G)
- Sema4f (semaphorin 4F)
- Sema5a (semaphorin 5A)
- Sema6c (semaphorin 6C)
- Sema6d (semaphorin 6D)
- Sirt2 (sirtuin 2)
- Ski (Ski proto-oncogene)
- Slit1 (slit guidance ligand 1)
- Slit2 (slit guidance ligand 2)
- Sox10 (SRY-box transcription factor 10)
- Sox11 (SRY-box transcription factor 11)
- Spart (spartin)
- Spp1 (secreted phosphoprotein 1)
- Syngap1 (synaptic Ras GTPase activating protein 1)
- Syt4 (synaptotagmin 4)
- Tgfb1 (transforming growth factor, beta 1)
- Thy1 (Thy-1 cell surface antigen)
- Tlx2 (T-cell leukemia homeobox 2)
- Tmem98 (transmembrane protein 98)
- Tnr (tenascin R)
- Tp53 (tumor protein p53)
- Trak2 (trafficking kinesin protein 2)
- Trem2 (triggering receptor expressed on myeloid cells 2)
- Trim46 (tripartite motif-containing 46)
- Trpc5 (transient receptor potential cation channel, subfamily C, member 5)
- Trpc6 (transient receptor potential cation channel, subfamily C, member 6)
- Tsc2 (TSC complex subunit 2)
- Tspo (translocator protein)
- Ulk1 (unc-51 like autophagy activating kinase 1)
- Ulk2 (unc-51 like autophagy activating kinase 2)
- Vax1 (ventral anterior homeobox 1)
- Wnt3 (Wnt family member 3)
- Wnt5a (Wnt family member 5A)
- Ywhah (tyrosine 3-monooxygenase/tryptophan 5-monooxygenase activation protein, eta)

Identifier: GO:0050768
Synonyms: down regulation of neurogenesis; down-regulation of neurogenesis; downregulation of neurogenesis
Parent terms: is a negative regulation of cell development; is a regulation of neurogenesis; is a negative regulation of nervous system development
Regulates: negatively regulates neurogenesis
Child terms with annotated genes: negative regulation of neuroblast proliferation (10); negative regulation of gliogenesis (63); negative regulation of short-term neuronal synaptic plasticity (1); negative regulation of axonogenesis (60); negative regulation of dendrite morphogenesis (13)
